# HIR complex

Organism: Aspergillus nidulans FGSC A4
Source: Gene Ontology annotations
Aspect: cellular component
Evidence codes: IBA biological aspect of ancestor

A protein complex proposed to be involved in replication-independent nucleosome assembly, by promoting histone deposition onto DNA. For example, in Saccharomyces, the complex contains Hir1p, Hir2p, Hir3p, and Hpc2p.

Genes annotated directly (2):
- hir1 (putative histone transcription regulator Hir1): part of, IBA
- hir3 (protein hir3): part of, IBA

Identifier: GO:0000417
Synonyms: HIRA complex
Parent terms: is a protein-containing complex
